Set: HEC251
Species: Homo sapiens
Database: Harmonizome dataset DepMap CRISPR Gene Dependency
Description: cell line derived from endometrium (Cancer Cell Line Encyclopedia)
Link: https://depmap.org/portal/cell_line/ACH-000996
Set type: cell line
Association: gene-cell line associations by sensitivity of cell line to gene knockdown
Measurement: relative cell proliferation

Genes (825):
ENOPH1 CPEB1 GABARAPL1 LHFPL6 MEFV NSUN7 TGFB1I1 PRR35 CHRNA5 PRR18 HTR3C ARHGAP4 GPR150 CHADL GLMP C9orf40 SPRED1 BCAM TXNDC2 IQCH C1orf185 TMEM107 TMEM187 CYBRD1 CTSO
GJB4 INA ARIH2 FBXL17 TMEM94 GPR62 SPHK2 TENM4 RASIP1 IQCF5 EFS ZC3H7B KLF13 C2orf69 CD163L1 TMEM86B CIRBP NIPSNAP3B LRRC41 STPG2 SLC9A7 ETV3 EXTL1 SEC23B LRRC8B
INHA DNAJB8 SFRP2 NOTO SLC2A8 CD160 XRRA1 ACADL TTYH3 EIF2AK3 VWA8 TCFL5 PLA2G7 TNIP3 TRAPPC6A DEAF1 SIRT6 BCAN SLC25A24 TCEA1 ZFYVE26 CCDC50 PHOSPHO1 TM6SF1 SFTPC
TMEM121B PLEKHA8 PRODH PRKAB2 FAM110C SFRP1 AKT1S1 DEPDC1B BPIFB3 LANCL1 IL17RB SYNGR4 TLCD2 SH3BGRL3 DRD4 URGCP EXOC3L1 FBXW7 CEBPG C2CD4B AKAP6 APBB1 SORCS1 TRIM32 GPR35
TAF4B GORASP1 C11orf52 TREM2 KRTAP13-1 GPR135 AGO1 TMEM223 SLC66A2 DNAH1 IGFN1 HES7 ROPN1L MAPK15 SPACA9 FAM120AOS PNMA8B MZB1 CAMK4 PMS2 VGF POU2F2 RBBP8NL IFFO2 DEFB121
C3orf70 SOX17 ZNF205 CYS1 ATG2A PCBP4 TFAP2E ART5 LSMEM2 PHLDA2 ASB16 TPRX1 ZNF75A ZNF185 KCTD21 DGCR6L SYT11 KCNC3 ZNF8 NBN COL5A1 PLXNA2 ZMYM2 SYNGR3 PTGS1
CD37 WRAP53 TMEM79 TNFRSF14 SEMA3G CNNM3 TPBGL DCDC2B SHE NOL3 CNIH1 DBP LRIT1 CEP68 OAZ3 TXLNA CYBA OR2C1 GLT8D1 MAZ DYNLT3 LRRC75B PWWP3B FOXI2 KIAA1328
ARHGEF39 TTC21B CHRD SHISAL2A DLG1 ARSK TMF1 SPHKAP GAL3ST1 FZD1 PODXL2 C1QTNF3 TNNC1 LRRC75A SLC66A1 SHF FOXP3 EZR NLN TMEM97 ZBBX ARHGAP9 CCNDBP1 SLC16A13 FAM209B
FRZB VMAC SYT1 PCDHA6 ODF4 ERLEC1 ARL6IP6 LTA CATSPER3 TMEM216 TMED8 SIRT3 RBM27 ACOXL CEACAM4 KRTAP5-9 ZGLP1 CREB3L3 CFAP97D1 BDH2 TRPM2 ITPKA CC2D2A TM9SF4 MMP17
CRTAP FBXL5 EPHA2 SULF2 IFITM10 CLK3 ENOX2 SGMS2 TMEM82 ALKAL1 ZNF333 RASL10A FBXO31 CATSPER2 PFKFB2 ENTPD7 DNPH1 GNB3 PDP2 ELOVL3 HHIP CCDC142 PSME1 CRACR2B HRH3
DTWD2 IFT140 FKBP8 HHEX MSH2 NUDT13 UNC119 CIDEA GATA3 FCN2 GUCA2A SNX21 ANKRD40 RNF6 MYL4 ZDHHC19 HCFC1R1 C16orf54 SAYSD1 MFSD1 GPBAR1 VPS37C GABRA5 AIMP1 SCAF4
OBSL1 ZGRF1 RHEX NAGPA ZNF282 ZMAT1 LHX4 DEFB132 MSH6 RAD54L C6orf141 SERINC1 NAT14 LCE2D TMEM178B KLHL12 LCN2 PABPC1L TRNP1 ATP8B3 MOG ZNF692 CXCL1 DTHD1 CWC27
CCDC9 GNAQ TMEM74B MEIS3 MAP6 RTN3 G2E3 TRIM10 HHIPL1 MIDN TRIM40 OR13C8 MTARC2 TRPM5 PXMP2 IMPA2 DUSP7 FBXO33 RNASE13 RBM23 NIT1 HPDL NUMBL FAM219A BAG2
NEURL1 TMEM250 GNB5 C1orf105 GARIN1A SLC38A4 AMOTL2 NR1D1 TUSC2 ZUP1 OTUD4 WDR54 FGF2 NR6A1 ANKS1A TASP1 ALDH5A1 PTGIR OPRM1 SS18L1 TRIM59 RSBN1 PAX8 ATG12 HTR4
SPOCK3 P2RX4 GNG8 CD96 IFIH1 VCAN TRMT9B SLC22A23 TMEM144 LRRC3C MEX3A THBS4 ZNF71 ZKSCAN8 ZNF579 OSBPL2 DDIT4 PLEKHM3 RSPH4A IGF2BP3 SLURP1 RASA4B POU5F2 CYB5R1 CNOT12
TOP6BL ADGRE5 GAS1 USP17L10 PAWR MARF1 ITIH4 RGCC QNG1 SPAG9 PCGF6 DNAJC10 TNFRSF8 FRAT2 ETV7 REG3G SEMA3E SELENOW TSC22D3 CSF3R MICB DMRT1 TBC1D22B FHOD3 TSPAN4
HACD1 P2RY11 AADAT SH2D5 RAVER1 PHYHIP SGPP1 ZNF37A CDC14B IL36B UQCC6 SGSH HEATR9 DYNLT2B ILDR2 JUND IQCF1 COL9A3 CRYGC DHRS11 CRY2 TREX2 DDX19B REST ZMYND15
TAFA4 PRG4 PTGR2 CD151 SRXN1 TBL2 THTPA FAM117A BCL2L2 HTR7 HSPA4L CALCA EFNA4 ITIH3 OAS2 WHAMM C10orf71 RASA1 B4GALT2 HOXC5 NCR3LG1 LAPTM4A NPM2 SLC24A4 ZNF497
KIDINS220 OAS3 SGSM1 GALNT7 HDGF CEACAM16 CLEC6A HEY2 GPIHBP1 DLL3 GSTO1 ELN SLC25A42 WFDC2 MCTP1 MPHOSPH8 USH1G MOB3A TLX2 SLC12A9 PAPPA2 GPANK1 OR10T2 LIME1 DPP10
HTR1B INAVA GUCY2D C8orf88 TRIM39 LCN10 TMPRSS6 PEBP4 ANKRD11 PNRC2 A2ML1 ZP1 HOXA13 CRX FAM110D DHRS9 TH GLIPR1L2 IGFBP6 ZNF697 SPMIP8 RLBP1 NRIP3 LRRN4CL KCNK7
ASH1L KLHDC8A HAP1 MAP1LC3B ANKDD1A TBKBP1 ST8SIA5 AKIP1 CARMIL2 POTED DNTTIP1 RIN2 PIN4 CCDC181 PGAM2 IFT172 SNCB TIPE3 LACTB TLL1 PUS10 LRRC71 NUSAP1 PTGER3 CD163
RRBP1 CORO7 LIF DMC1 INS CLRN2 PRG3 GLRX2 GPR27 RAC3 CLK1 ZSCAN32 CBY2 CEND1 HHAT H3C1 RALBP1 C2orf42 ALDH1B1 RXFP1 EID2 IRF7 C1RL CXCL13 MYH8
CRIP1 PEF1 TTYH2 MAN2C1 SESN2 C1orf174 FAAH ART1 FAM229A RNF41 SEC24D AGO4 APOF AVL9 TAGLN RPS6KA1 CDHR5 REXO4 C8orf34 SCARA5 CAMK1 PLAC8 LRP1 WDR13 ZDHHC23
ALKBH2 C1QTNF5 KLHDC8B IL36G ZSCAN30 CYP2U1 H3C3 DNAAF19 THEM6 MXI1 RNASE11 CBLL1 PSPC1 GPR4 NTNG2 H1-3 NFKBIE NUDCD2 N4BP2L1 NAT16 VEGFB RAB37 HCN4 ARSL ZNF141
DLX2 CRYAB HNRNPH3 BCL2L12 KIF20B RND2 IGSF10 CXorf38 CHST9 CBARP B3GNT1 KLF14 MAP1LC3C STIM1 TNFAIP1 S100P ABHD11 EEF2K GMFG MMP25 METTL22 SEC14L6 CHID1 H3-3B GAB4
TEX261 SPG7 CSDE1 CHCHD6 PLCD1 BTBD17 ANKRD27 C3orf38 ZNF174 IYD ADAMTS19 YWHAB ANGPTL4 CROCC SNX22 IFI27 CCDC87 TMEM163 ZFYVE1 TSC1 F2RL2 ENKD1 TMEM101 TTC16 LRRC32
SLC9C1 PDZK1IP1 VAMP2 FNDC11 FAM193B TM6SF2 ATN1 KRT27 ZFYVE16 MAN1C1 ZFP37 FBXL8 TNFRSF12A TXK LTBP3 COL1A2 EPM2A COMTD1 PCMTD1 MYLK3 GPRIN1 SLC13A2 GPR162 RUNDC1 CCKAR
ZCCHC17 PPP1R15A SSX2IP SSUH2 CMTM2 MARCHF9 ALCAM LOXL3 CHRNE PCDH20 C20orf202 FANCM THAP9 SGCZ RASGRP4 CHRNA10 RAB29 UPK2 PPIL3 CCRL2 TPRG1 TMED4 COMT CYP4X1 TTBK1
DZANK1 CXXC4 TMEM151A GAL3ST4 TRPC4 RINL CASP7 DNAJB9 PCDHGB6 CDHR1 RHOJ CLPSL1 ADGRV1 TACR1 GPRASP1 HESX1 BEND7 SIK2 DNM3 ZNF577 DERA CSDC2 ZDHHC8 BAAT ZBTB6
ARX LMCD1 KHDC4 PLP2 NAA80 POLH MERTK INAFM1 NRXN3 STRC H4C1 DEPDC5 ATF7 SLC6A7 EMC8 ANOS1 ERP29 APOL6 FREY1 IL18BP ITGA2B DNAJB12 PTGES3 ZBTB22 ADGRE2
ZDHHC24 MTX3 FKBP3 SAC3D1 CPLX2 MKX XPNPEP1 YLPM1 HAPLN2 IL17C RTN4RL2 PCDHGA11 HRAS PIWIL3 RHOBTB1 KRTAP15-1 SENP5 TEX12 PYM1 RNF39 PRDM5 KRTAP19-2 PUM2 FNDC5 NLRP6
ADORA2A RASGRP2 ZNF232 SNAP29 FCRL1 NTRK3 TOX4 RLIM TMEM106A TRIM38 NHS YWHAG TMSB10 CTSH SCD5 ESCO2 SEC23IP NME2 PDZD4 RNF149 GNG3 NEU2 RBM12 RECQL5 RSPH1
ATG13 FBXW4 CIROZ BIN3 EID2B NHERF1 AKNA FANK1 PTER HDLBP AP5B1 SLC30A7 NAA60 GJD4 DMP1 HDAC4 RAB1A SAV1 TLX3 DNAH7 ADRM1 IFT22 CD68 DGKG CIRSR
